Disease: dystonia
Species: Saccharomyces cerevisiae S288C
Database: Alliance of Genome Resources disease annotations
Description: A movement disease that is characterized by involuntary muscle contractions causing repetitive or twisting movements.
Identifier: DOID:543
Synonyms: adult-onset dystonia; adult onset dystonias; adult onset idiopathic focal dystonias; adult onset idiopathic torsion dystonias; autosomal dominant familial dystonia; Autosomal Recessive Familial Dystonia
Parent terms: is a movement disease; is a Dyskinesias
Child terms with annotated genes: deafness-dystonia-optic neuronopathy syndrome (2); generalized dystonia (2); focal dystonia (1); multifocal dystonia (1); dystonia 30 (1); dystonia 32 (1); dystonia 33 (1); dystonia 35, childhood-onset (1); dystonia 37, early-onset with striatal lesions (1); dystonia 22, juvenile-onset (1); dystonia 22, adult-onset (1); early-onset dystonia and/or spastic paraplegia (1); hypermanganesemia with dystonia (2); Siddiqi syndrome (2); childhood-onset dystonia with optic atrophy and basal ganglia abnormalities (1); DOPA-responsive dystonia (1); dystonia 9 (2); glucose transporter type 1 deficiency syndrome 2 (2); paroxysmal nonkinesigenic dyskinesia 1 (2); sepiapterin reductase deficiency (1); Leber hereditary optic neuropathy and dystonia (1)
Evidence codes: IEA electronic annotation; ISS sequence or structural similarity

Associated genes (9):
- ACT1 (actin): implicated via orthology, IEA based on ACTB (Hsa)
- ATP2 (F1F0 ATP synthase subunit beta): implicated via orthology, IEA based on ATP5F1B (Hsa)
- FOL2 (GTP cyclohydrolase I): implicated via orthology, IEA based on GCH1 (Hsa) | implicated, ISS based on GCH1 (Hsa) PMID:15303002
- GPA1 (guanine nucleotide-binding protein subunit alpha): implicated via orthology, IEA based on Gnal (Rno)
- HUL5 (ubiquitin-ubiquitin ligase HUL5): implicated via orthology, IEA based on UBE3C (Hsa)
- LIP2 (lipoyl(octanoyl) transferase LIP2): implicated, ISS based on LIPT2 (Hsa) PMID:39536593
- NRE1 (sepiapterin reductase family protein): implicated via orthology, IEA based on SPR (Hsa)
- PMC1 (calcium-transporting ATPase PMC1): marker via orthology, IEA based on Atp2b4 (Rno)
- TIM8 (protein transporter TIM8): implicated via orthology, IEA based on TIMM8A (Hsa)

Further genes annotated to more specific terms (21):
- ATP6 (F1F0 ATP synthase subunit a)
- COT1 (metal cation transporter COT1)
- ETR1 (enoyl-)
- FRQ1 (frequenin)
- GLO2 (hydroxyacylglutathione hydrolase GLO2)
- GLO4 (hydroxyacylglutathione hydrolase GLO4)
- IKS1 (protein kinase IKS1)
- NUP57 (FG-nucleoporin NUP57)
- OLI1 (F0 ATP synthase subunit c)
- PEP5 (tethering complex subunit PEP5)
- RUD3 (Rud3p)
- SCS3 (fatty acyl-CoA diphosphatase)
- SHQ1 (Hsp90 cochaperone SHQ1)
- TAF1 (histone acetyltransferase)
- TIM13 (protein translocase subunit TIM13)
- TUB2 (beta-tubulin)
- VPS16 (tethering complex subunit VPS16)
- VPS73 (putative sugar transporter)
- VVS1 (Vvs1p)
- YFT2 (Yft2p)
- ZRC1 (Zn(2+) transporter ZRC1)
